Organism: Homo sapiens
Source: DisGeNET, curated associations
Class: Neoplastic Process

Associated genes (7):
- ADAM10 (ADAM metallopeptidase domain 10): score 0.30; UNIPROT; 0 papers
- ADAM12 (ADAM metallopeptidase domain 12): score 0.30; UNIPROT; 0 papers
- ADAM18 (ADAM metallopeptidase domain 18): score 0.30; UNIPROT; 0 papers
- ADAM7 (ADAM metallopeptidase domain 7): score 0.30; UNIPROT; 0 papers
- ADAM28 (ADAM metallopeptidase domain 28): score 0.30; UNIPROT; 0 papers
- ADAM29 (ADAM metallopeptidase domain 29): score 0.30; UNIPROT; 0 papers
- ADAM33 (ADAM metallopeptidase domain 33): score 0.30; UNIPROT; 0 papers

Disease: Stage IV Skin Melanoma
UMLS: C1321872
